# sialuria

Organism: Homo sapiens
Source: Rat Genome Database disease ontology annotations
Evidence codes: EXP inferred from experiment; IAGP association of genotype and phenotype; ISS sequence or structural similarity

A lysosomal storage disease characterized by increased sialic acid in the urine.

Genes annotated directly (4):
- LOC129996727: IAGP from ClinVar PMID:28492532
- GNE (glucosamine (UDP-N-acetyl)-2-epimerase/N-acetylmannosamine kinase): EXP from CTD; IAGP from ClinVar; IAGP from OMIM; 9 more
- RAG2 (recombination activating 2): IAGP from ClinVar PMID:25741868
- SLC17A5 (solute carrier family 17 member 5): EXP from CTD; IAGP from ClinVar; IAGP from OMIM; 11 more

Identifier: DOID:3659
Synonyms: Finnish Type Sialuria; Finnish type sialurias; NSD; Salla Disease; SD; Sialic Acid Storage Disease
Parent terms: is a Lysosomal Storage Diseases, Nervous System
Child terms with annotated genes: Free Sialic Acid Storage Disease (1); French Type Sialuria (1); Infantile Sialic Storage Disease (1)
